Organism: Homo sapiens
Source: MSigDB 2026.2.Hs, GO cellular component

Members (100):
MSL2 TAF9B JADE1 KAT2B MORF4L2 KAT7 RUVBL2 ATXN7 KAT5 ACTL8 SUPT20HL2 BRD8 ACTG1 SUPT20H SUPT7L TADA2B ACTBL2 SUPT20HL1 POTEJ TRRAP SF3B5 MAP3K7 EP300 MSL3 ENY2
KANSL1L SGF29 TAF9 RUVBL1 EP400 MSL1 HAT1 ING5 ASF1B JADE2 ZZZ3 ACTL6A TAF12 TAF5L TAF6 PHF20L1 KAT8 TADA1 KANSL2 TAF7 POLE3 MBTD1 SUPT3H KANSL1 POTEI
MCRS1 PHF20 YEATS4 WDR5 TADA3 JADE3 ATXN7L3 POLE4 MEAF6 SF3B3 CREBBP YEATS2 POTEE ACTL6B HCFC1 KAT14 MRGBP VPS72 EPC2 RBBP7 KANSL3 POTEF TAF5 DR1 KAT6B
MORF4L1 KAT6A EPC1 TADA2A ING4 ACTB POTEKP BRPF3 KAT2A EP400P1 BRPF1 BRD1 TAF10 NASP USP22 ING3 TAF4 MSL3B OGT TAF2 ATF2 DMAP1 MBIP TAF6L ASF1A

Gene list: GOCC_HISTONE_ACETYLTRANSFERASE_COMPLEX
histone acetyltransferase complex
Exact source: GO:0000123
